Organism: Homo sapiens
Source: Harmonizome dataset HMDB Metabolites of Enzymes
Set type: metabolite
Association: protein-metabolite associations by manual literature curation
Measurement: association by literature curation

Genes (34):
APOA1 APOA4 APOA5 APOB APOC3 APOE CD36 CEL CES1 CETP CPT1A CPT1B CPT2 DGAT1 DGAT2 LIPA LIPC LIPE LIPF LIPG LPL MGLL MOGAT1 MOGAT2 MOGAT3
MTTP P4HB PLB1 PNLIP PNLIPRP1 PNLIPRP2 PNPLA3 PNPLA4 SLC27A1

Gene set: TG(16:1(9Z)/20:3n6/20:2n6)
Link: http://www.hmdb.ca/metabolites/HMDB48818
